# negative regulation of osteoblast differentiation (GO:0045668)

Organism: Mus musculus
Source: miEAA, GO Annotations indirect mature

microRNAs (148):
mmu-miR-3473a, mmu-miR-23b-3p, mmu-miR-106a-5p, mmu-miR-743a-3p, mmu-miR-5101, mmu-miR-10b-5p, mmu-miR-425-5p, mmu-miR-466f-3p, mmu-miR-466a-3p, mmu-miR-493-3p, mmu-miR-138-5p, mmu-miR-134-5p, mmu-miR-23b-5p, mmu-miR-541-5p, mmu-miR-143-3p, mmu-miR-21a-5p, mmu-miR-467f, mmu-miR-27b-3p, mmu-miR-2861, mmu-miR-3076-5p, mmu-miR-149-5p, mmu-miR-34b-5p, mmu-miR-511-3p, mmu-miR-96-5p, mmu-miR-466k,
mmu-miR-200c-3p, mmu-miR-15a-5p, mmu-miR-574-3p, mmu-miR-292a-5p, mmu-miR-145a-5p, mmu-miR-466e-5p, mmu-miR-467g, mmu-miR-351-5p, mmu-miR-182-5p, mmu-miR-10a-5p, mmu-miR-29a-3p, mmu-miR-139-5p, mmu-miR-122-5p, mmu-miR-1a-3p, mmu-miR-466p-5p, mmu-miR-124-5p, mmu-miR-19b-3p, mmu-miR-1192, mmu-miR-298-5p, mmu-miR-466l-3p, mmu-miR-34a-5p, mmu-miR-690, mmu-miR-202-5p, mmu-miR-882, mmu-miR-133a-3p,
mmu-let-7b-5p, mmu-miR-344e-3p, mmu-miR-301b-3p, mmu-miR-34c-5p, mmu-miR-297b-5p, mmu-miR-466d-3p, mmu-miR-195a-5p, mmu-miR-17-5p, mmu-miR-29b-3p, mmu-miR-290a-5p, mmu-miR-26a-5p, mmu-miR-466n-3p, mmu-miR-7b-5p, mmu-miR-297b-3p, mmu-miR-136-5p, mmu-miR-1199-5p, mmu-miR-3065-5p, mmu-miR-297a-5p, mmu-miR-466i-5p, mmu-miR-466e-3p, mmu-miR-125b-5p, mmu-miR-7a-5p, mmu-miR-22-3p, mmu-miR-466i-3p, mmu-miR-1195,
mmu-miR-363-3p, mmu-miR-340-5p, mmu-miR-669f-3p, mmu-miR-297c-5p, mmu-miR-758-3p, mmu-miR-362-3p, mmu-miR-129-5p, mmu-miR-1187, mmu-miR-19a-3p, mmu-miR-466l-5p, mmu-miR-669m-3p, mmu-miR-669b-5p, mmu-miR-3082-5p, mmu-miR-546, mmu-miR-190a-5p, mmu-miR-706, mmu-miR-3064-5p, mmu-miR-665-3p, mmu-miR-202-3p, mmu-miR-3085-3p, mmu-miR-712-5p, mmu-miR-140-5p, mmu-miR-24-3p, mmu-miR-339-5p, mmu-miR-20b-5p,
mmu-miR-410-3p, mmu-miR-1198-5p, mmu-miR-323-3p, mmu-miR-466d-5p, mmu-miR-20a-5p, mmu-miR-9-5p, mmu-miR-124-3p, mmu-miR-5129-5p, mmu-miR-709, mmu-miR-146a-5p, mmu-miR-1941-3p, mmu-miR-542-3p, mmu-miR-296-3p, mmu-miR-129-2-3p, mmu-miR-329-3p, mmu-miR-29c-3p, mmu-miR-324-3p, mmu-miR-335-3p, mmu-miR-181a-5p, mmu-miR-343, mmu-miR-362-5p, mmu-miR-375-3p, mmu-miR-30e-5p, mmu-miR-705, mmu-miR-743b-3p,
mmu-miR-495-3p, mmu-miR-380-3p, mmu-miR-466a-5p, mmu-miR-155-5p, mmu-miR-93-5p, mmu-miR-129-1-3p, mmu-miR-185-5p, mmu-miR-344d-3p, mmu-miR-1946a, mmu-miR-215-5p, mmu-miR-206-3p, mmu-miR-3473c, mmu-miR-804, mmu-miR-876-5p, mmu-miR-34a-3p, mmu-miR-106b-5p, mmu-miR-3059-5p, mmu-miR-107-3p, mmu-miR-27a-3p, mmu-miR-3089-5p, mmu-miR-146a-3p, mmu-miR-3471, mmu-miR-146b-5p
